Organism: Aspergillus nidulans FGSC A4
Source: Gene Ontology annotations
Aspect: molecular function
Evidence codes: IBA biological aspect of ancestor; IDA direct assay

Genes annotated directly (3):
- AN2528: enables, IDA PMID:16844780; IBA
- ANIA_02834: enables, IBA
- ANIA_10277 (putative alpha-L-rhamnosidase B): enables, IDA PMID:16844780

GO term: rhamnogalacturonan acetylesterase activity
Catalysis of the removal of acetylesters (as acetate) from galacturonic acid residues in the backbone of rhamnogalacturonan.
Identifier: GO:0046575
Parent terms: is a acetylesterase activity
